metanephric distal tubule morphogenesis
Macaca mulatta, Gene Ontology annotations

The process in which the anatomical structures of a metanephric distal tubule are generated and organized. The metanephric distal tubule is a metanephric nephron tubule that begins at the macula densa and extends to the metanephric connecting tubule.

Identifier: GO:0072287
Parent terms: is a distal tubule morphogenesis; is a metanephric nephron tubule morphogenesis; part of metanephric distal tubule development
Aspect: biological process
Evidence codes: IEA electronic annotation

Genes annotated directly (1):
- PKD1 (polycystin 1, transient receptor potential channel interacting): involved in, IEA
